Gene list: L-Valine
Species: Homo sapiens
Database: Harmonizome dataset HMDB Metabolites of Enzymes
Description: The L-enantiomer of valine. (Chemical Entities of Biological Interest Ontology, CHEBI_16414)
Link: http://www.hmdb.ca/metabolites/HMDB00883
Set type: metabolite
Association: protein-metabolite associations by manual literature curation
Measurement: association by literature curation

Genes (7):
- BCAT1 (branched chain amino acid transaminase 1)
- BCAT2 (branched chain amino acid transaminase 2)
- COMT (catechol-O-methyltransferase)
- PCCB (propionyl-CoA carboxylase subunit beta)
- SLC16A10 (solute carrier family 16 member 10)
- VARS1 (valyl-tRNA synthetase 1)
- VARS2 (valyl-tRNA synthetase 2, mitochondrial)
